Amiodarone-Down Sars-Cov-2-S4-2
Homo sapiens, Enrichr library Enrichr Users Contributed Lists 2020

Set type: gene lists contributed by users
Resource: https://maayanlab.cloud/Enrichr

Up-regulated or higher (36):
ATG2A PLEKHG2 SEMA4B IFI27L1 RPL17 FPGS RPS25 DHX30 HCFC1R1 IQSEC2 ERBB2 TRAF7 IFI27 MAP4K2 NOSIP DNM2 TRAF2 RPL18 TMEM205 NDUFA3 RPL18A CCDC106 SHC1 ZNF646 IFI27L2
PPP6R1 TFE3 NUDT22 RPL36 RPL12 PRRC2A LDB1 ATP13A1 AP3D1 RPS27 BAG6
